Kinase: RPS6KC1 (ribosomal protein S6 kinase C1)
Species: Homo sapiens
Database: KEA3, GTEx.coexp library
Content: genes co-expressed with the kinase across GTEx samples

Co-expressed genes (300):
MFF, DMWD, NUDT10, TMEFF1, APPBP2, RAP1GDS1, PEX5L, ZNF428, R3HCC1, MAP4, TCFL5, AKIRIN1, MINDY3, NACC2, MPP2, PFN2, TMEFF2, DCTN1, VPS41, HLTF, ASB1, DNAAF9, AMZ2P1, MTNAP1, CCSER2,
GET1, TTLL7, NFYB, FAM168B, DDHD1, ZFP1, TSPYL5, CBX1, OSBPL1A, NEK4, AZIN2, SEPTIN7, CALM2, DYNC1I2, THAP10, GNAZ, NKIRAS1, NGRN, CKAP5, DIP2C, C7orf25, FSD1L, HDAC11, UBE2L3, CEP97,
LINC00882, PTPRG-AS1, ARHGAP35, TTLL11, LNCOC1, PIN1, SRSF12, LARP6, IMPACT, EXOC5, SPAG16, TP53TG5, ATF2, EXD2, TRAM2-AS1, AP2B1, VXN, CPEB1, PTPN11, PJA2, SOBP, SLC35A5, ZNF565, CCDC25, PAQR3,
CGRRF1, BCL2L2, HABP4, HDAC2-AS2, C3orf70, TDRD7, PPP2R2B, C10orf90, FAM204A, RASSF8, WDR7, LRRC8C-DT, NUDT11, PAFAH1B1, PAAF1, LANCL2, LRRCC1, FAM216A, EIF5A2, CCDC90B, RCN2, ZNF415, PAIP2, AKT3, FBXL2,
BMI1, ERCC4, ZCRB1, ZNF569, RSF1, HDGFL3, CEP104, CRYZL1, LINC01990, ARMC1, KCTD7, FGD5-AS1, MTMR2, BMERB1, CFAP263, EFCAB11, EVI5L, RNF11, DNM1L, DAAM2, CAMLG, FAM168A, BRMS1L, ARL6, FBXW11,
ATG4C, REEP1, ACTR6, RAD51C, ULK2, AP4S1, CCDC88A, LANCL1, NSRP1, MON1A, TEX2, POT1-AS1, ZNF25, EDIL3, TTLL1, WASHC3, MRFAP1, ATMIN, ERI3, KIF5B, IGSF11, GSPT2, CWC27, RABEP1, ANKS1B,
EIF4E, EID1, TBCB, VPS35L, PCYT1B, GPR21, AGGF1, AMZ2, PPFIA2, ZCCHC17, CD99L2, HSPA2, MTMR9, ADO, MTMR6, ZNF568, OTUD6B-AS1, IFT54, ESF1, AMN1, SGCB, HINT3, PLEKHA3, NLGN1, CREB3,
GGPS1, CSMD1, RPRD1A, C2orf69, PDE6D, KATNAL1, TTBK2, TSN, UBE2V2, SRPK2, COPRS, CCDC91, RAB41, ZFP28, MAP9, C12orf76, FEZ1, LCA5, DNAL1, TRIM37, CASC2, FAM161B, ZMYND11, SERINC1, ENOX1,
RTL6, PACRGL, PHYHIPL, ZNF470, RBSN, PHAX, SKP1, BOLA3-DT, ZFHX4, FAM149B1, LOH12CR2, EMC2, ZKSCAN5, ADGRL3, KIF6, MSANTD4, THAP5, CUL2, MOCS2, ZNF583, C22orf46P, C10orf88, SPIRE1, AKAP11, FAM133A,
RNF20, FZD3, SMOC1, SPART, GTF2H5, SORT1, CDKL3, NUTF2, SMIM10, DNAJC18, WASF1, MAGI2, PTK2, FAM13B, MORF4L1, SGIP1, ANKIB1, TRIM23, ZKSCAN2, SH3GL3, STMN1, JAM3, IFT38, DZIP1, QTMAN,
ANKRD40, MALINC1, PNMA1, DPY19L2P3, KIAA0408, SACS, BTBD10, KHDRBS3, CRBN, PCDH9, MAGEH1, AKTIP, NECAB1, HPF1, NALCN, SPECC1, WDFY3-AS2, IFT22, CFAP36, MIGA1, BBX, MMP16, METTL6, LNP1, DACT3,
SCRG1, DIPK1A, ZFR, KIFBP, SENP2, SERP2, AGAP1, ZNF610, EPS15, PFDN4, FAM13C, C1orf216, FAHD2CP, CDC42BPA, LINC00662, CCDC92, RNF14, CCP110, FAM228B, LZIC, RAP2A, SAP18, CSRNP2, RUSC2, CCDC112
